Gene list: PMC8168470-Table 5.xlsx-Casp-4 GSDMD up-GSE37532-LN
Species: Homo sapiens
Database: Enrichr library Rummagene signatures
Study: PMC8168470, GSE37532
Set type: gene sets mined from supplementary tables of open-access papers
Resource: https://rummagene.com/

Labelled up (12):
- FGL2 (fibrinogen like 2)
- EEA1 (early endosome antigen 1)
- LPXN (leupaxin)
- NRP1 (neuropilin 1)
- GSTO1 (glutathione S-transferase omega 1)
- ANXA4 (annexin A4)
- ECM1 (extracellular matrix protein 1)
- CAPG (capping actin protein, gelsolin like)
- CD44 (CD44 molecule (IN blood group))
- CSF1 (colony stimulating factor 1)
- GALM (galactose mutarotase)
- CASP1 (caspase 1)
